# NUSAP1

Organism: Homo sapiens
Source: miEAA, NPInter mature

microRNAs (31):
- hsa-miR-1252-5p
- hsa-miR-1283
- hsa-miR-1303
- hsa-miR-183-3p
- hsa-miR-190a-5p
- hsa-miR-190b-5p
- hsa-miR-2277-3p
- hsa-miR-3120-3p
- hsa-miR-3123
- hsa-miR-3148
- hsa-miR-3156-5p
- hsa-miR-3184-3p
- hsa-miR-32-3p
- hsa-miR-374b-3p
- hsa-miR-376a-3p
- hsa-miR-376b-3p
- hsa-miR-382-3p
- hsa-miR-423-5p
- hsa-miR-4251
- hsa-miR-4282
- hsa-miR-489-3p
- hsa-miR-491-3p
- hsa-miR-513a-3p
- hsa-miR-520d-3p
- hsa-miR-524-3p
- hsa-miR-545-3p
- hsa-miR-548c-3p
- hsa-miR-548p
- hsa-miR-561-3p
- hsa-miR-580-3p
- hsa-miR-873-5p
